Organism: Homo sapiens
Source: Enrichr library Human Phenotype Ontology
Set type: genes associated with a phenotype
Resource: http://www.human-phenotype-ontology.org/

Genes (9):
- ALS2 (alsin Rho guanine nucleotide exchange factor ALS2)
- BSCL2 (BSCL2 lipid droplet biogenesis associated, seipin)
- DCTN1 (dynactin subunit 1)
- GARS1 (glycyl-tRNA synthetase 1)
- PLOD3 (procollagen-lysine,2-oxoglutarate 5-dioxygenase 3)
- SLC39A13 (solute carrier family 39 member 13)
- SLC52A3 (solute carrier family 52 member 3)
- SPG11 (SPG11 vesicle trafficking associated, spatacsin)
- TRPV4 (transient receptor potential cation channel subfamily V member 4)

Gene set: Hand muscle atrophy (HP:0009130)
